Organism: Mus musculus
Source: Mouse Genome Informatics, Mammalian Phenotype annotations of single-gene genotypes

Genes whose perturbation gives this phenotype (1):
- Nfia (nuclear factor I/A): Nfia<tm1Rmg>/Nfia<tm1Rmg> PMID:17530927

Phenotype: syringomyelia
a condition whereby a fluid-filled cyst or cavity (syrinx) develops within the spinal cord
Identifier: MP:0012545
Synonyms: myelosyringosis; spinal cord cyst; spinal cord cysts; spinal cord syrinx
Parent terms: is a abnormal spinal cord morphology
